C5orf22 (Homo sapiens): relations recorded in MSigDB transcription factor motif sets

C5orf22 has its expression controlled by ETS2; FOXO4.